Organism: Drosophila melanogaster
Source: FlyBase phenotype annotations (phenotypic class, or the anatomical structure affected)

Genes whose perturbation gives this phenotype (4):
- iPLA2-VIA (calcium-independent phospholipase A2 VIA): iPLA2-VIA<Δ174> (adult stage, progressive) PMID:29909971
- nAChRalpha6 (nicotinic Acetylcholine Receptor alpha6): nAChRα6<DAS1> (larval stage) PMID:34074746
- Nrg (Neuroglian): Nrg<l3> (heat sensitive)
- rut (rutabaga): Adcy1<rut-2080> (adult stage, decreased number) PMID:39333212

Phenotype: presynapse
